Set: 17409432-Table1b
Species: Homo sapiens
Database: Harmonizome dataset GeneSigDB Published Gene Signatures
Study: PMID:17409432
Link: http://genesigdb.org/genesigdb/signaturedetail.jsp?signatureId=17409432-Table1b
Set type: PubMedID
Association: gene-PubMedID associations by PubMedID of publication reporting gene signature
Measurement: association by data aggregation

Genes (38):
ANAPC7 ATP5MC2 CAP2 CAPN1 CCL14 CCNI CPZ CTSH EEF2 EPHA1 HSPA1B HSPA8 HTR2B IFITM2 IGFBP2 KCNB1 KLF10 KSR1 MNDA MYL9 NEFM NFIL3 PCOLCE PDAP1 PLTP
PTPRU SERPINB9 SERPINH1 SLC25A6 SMARCC2 SOX12 ST13 STX5 TAF10 TAF1C TARBP2 UBA1 UCP2
